Organism: Macaca mulatta
Source: Gene Ontology annotations
Aspect: biological process
Further genes annotated only to more specific terms: 419
Evidence codes: IBA biological aspect of ancestor

Genes annotated directly (1):
- NUDT5 (nudix hydrolase 5): involved in, IBA

GO term: nucleoside phosphate metabolic process
The chemical reactions and pathways involving any phosphorylated nucleoside.
Identifier: GO:0006753
Synonyms: nucleoside phosphate metabolism
Parent terms: is a organophosphate metabolic process; is a nucleobase-containing small molecule metabolic process
Child terms with annotated genes: acyl-CoA metabolic process (69); nucleotide metabolic process (303); nucleoside monophosphate metabolic process (69); nucleoside diphosphate metabolic process (66); purine nucleoside triphosphate metabolic process (118); pyrimidine nucleoside triphosphate metabolic process (28); nucleotide-sugar metabolic process (36); coenzyme A metabolic process (13); nucleoside bisphosphate metabolic process (11); nucleoside phosphate catabolic process (101); nucleoside phosphate biosynthetic process (214)
